Organism: Homo sapiens
Source: Enrichr library Virus-Host PPI P-HIPSTer 2020
Set type: human proteins that interact, or are predicted to interact, with a virus or viral protein
Resource: http://phipster.org/

Genes (81):
SEZ6L, ATP1B1, CD55, JAK2, RAD23B, CUL1, GSK3B, YWHAG, STAT1, SQSTM1, SUMO2, TRIB3, TARS1, ITGA4, RB1, NPM1, YWHAH, TERF1, VCP, VARS1, SRC, PFAS, C1S, MAP4K1, RBL1,
SOS2, EZR, SUSD4, UBD, STAT3, YWHAQ, ARHGEF4, CDK2, ELAVL1, CFH, TRIM28, NMT1, YWHAZ, VCAM1, SMARCA2, MASP2, ESR1, YWHAE, PKM, EGFR, SIRT1, EP300, BRCA1, TERF2, ATM,
CSMD1, SMARCA4, CD46, DIAPH1, TP53, CSNK2A1, RUVBL1, SVEP1, SRPK2, RBL2, YWHAB, KIR3DS1, UBC, BAG3, PAICS, PLCG1, CD8A, LILRB2, ARRB2, FASLG, CSMD2, SELL, FN1, LILRB1, EVL,
DAXX, APP, GRB2, SFN, ICAM1, CFHR5

Gene set: Enterovirus A76 full_polyprotein 1..2198
